protein-DNA complex
Xenopus laevis, Gene Ontology annotations

A macromolecular complex containing both protein and DNA molecules.

Identifier: GO:0032993
Synonyms: DNA-protein complex
Parent terms: is a protein-containing complex
Child terms with annotated genes: telomere cap complex (6); nucleosome (33); replisome (11); DNA replication preinitiation complex (14); transcription preinitiation complex (2)
Aspect: cellular component
Evidence codes: ISS sequence or structural similarity

Genes annotated directly (2):
- gtf2b.L (general transcription factor 2B L homeolog): part of, ISS
- nkx2-5.S (NK2 homeobox 5 S homeolog): part of, ISS

Further genes annotated to more specific terms (66):
- abtb3.L (ankyrin repeat and BTB domain containing 3 L homeolog)
- acd.L (ACD shelterin complex subunit and telomerase recruitment factorL homeolog)
- acd.S (ACD shelterin complex subunit and telomerase recruitment factor S homeolog)
- cdc45.L (cell division cycle 45 L homeolog)
- cenpa.L (centromere protein A L homeolog)
- donson.L (downstream neighbor of SON L homeolog)
- gins1.S (GINS complex subunit 1 (Psf1 homolog) S homeolog)
- gins3.L (GINS complex subunit 3 (Psf3 homolog) L homeolog)
- gins4.L (GINS complex subunit 4 (Sld5 homolog) L homeolog)
- h1-0.L (H1.0 linker histone L homeolog)
- h1-0.S (H1.0 linker histone S homeolog)
- h1-10.S (H1.10 linker histone S homeolog)
- h1-6.L (H1.6 linker histone, cluster member L homeolog)
- h1-8.L (H1.8 linker histone L homeolog)
- h1-8.S (H1.8 linker histone S homeolog)
- h2ac1.S (H2A clustered histone 1 S homeolog)
- h2ac17.L (H2A clustered histone 17 L homeolog)
- h2ac7.S (H2A clustered histone 7 S homeolog)
- h2aj.S (H2A.J histone S homeolog)
- h2ax.2.L (H2A.X variant histone, gene 2 L homeolog)
- h2ax.2.S (H2A.X variant histone, gene 2 S homeolog)
- h2ax.L (H2A.X variant histone L homeolog)
- h2ax.S (H2A.X variant histone S homeolog)
- h2axl.S (H2AX variant histone like S homeolog)
- h2az1.L (H2A.Z variant histone 1 L homeolog)
- h2bc11.S (H2B clustered histone 11 S homeolog)
- h3-3a.L (H3.3 histone A L homeolog)
- h3-5.L (H3.5 histone L homeolog)
- h3-5.S
- h3c14.L (H3 clustered histone 14 L homeolog)
- h3c8.S (H3 clustered histone 8 S homeolog)
- h4c1.L (H4 clustered histone 1 L homeolog)
- kat6a.S (K(lysine) acetyltransferase 6A S homeolog)
- macroh2a1.L (macroH2A.1 histoneL homeolog)
- macroh2a2.L (macroH2A.2 histone L homeolog)
- macroh2a2.S (macroH2A.2 histone S homeolog)
- mcm2.L (minichromosome maintenance complex component 2 L homeolog)
- mcm3.L (minichromosome maintenance complex component 3 L homeolog)
- mcm4.L (minichromosome maintenance complex component 4 L homeolog)
- mcm4.S (minichromosome maintenance complex component 4 S homeolog)
- mcm5.L (minichromosome maintenance complex component 5 L homeolog)
- mcm5.S (minichromosome maintenance complex component 5 S homeolog)
- mcm6.2.L (minichromosome maintenance complex component 6 gene 2 L homeolog)
- mcm7.L (minichromosome maintenance complex component 7 L homeolog)
- mcm7.S (minichromosome maintenance complex component 7 S homeolog)
- pola1.S (polymerase (DNA directed), alpha 1, catalytic subunit S homeolog)
- pold1.L (polymerase (DNA directed), delta 1, catalytic subunit L homeolog)
- pold2.L (polymerase (DNA directed), delta 2, accessory subunit L homeolog)
- pold3.L (polymerase (DNA-directed), delta 3, accessory subunit L homeolog)
- prim1.S (DNA primase subunit 1 S homeolog)
- prim2.S (DNA primase subunit 2 S homeolog)
- rpa1.L (replication protein A1 L homeolog)
- rpa2.L (replication protein A2 L homeolog)
- rpa2.S (replication protein A2 S homeolog)
- rprd1b.L (regulation of nuclear pre-mRNA domain containing 1B L homeolog)
- rprd1b.S (regulation of nuclear pre-mRNA domain containing 1B S homeolog)
- shprh.S (SNF2 histone linker PHD RING helicase, E3 ubiquitin protein ligase S homeolog)
- sos1.L (SOS Ras/Rac guanine nucleotide exchange factor 1 L homeolog)
- stn1.S (STN1, CST complex subunit S homeolog)
- ten1.L (TEN1 CST complex subunit L homeolog)
- terf1.L (telomeric repeat binding factor (NIMA-interacting) 1 L homeolog)
- tinf2.L (TERF1 (TRF1)-interacting nuclear factor 2 L homeolog)
- XB5731801.S (probable histone H2B 3 S homeolog)
- XB5900552.L (histone H1B L homeolog)
- xpa.L (xeroderma pigmentosum, complementation group A L homeolog)
- zmcm3.L (Putative ortholog of dNA replication licensing factor MCM3 (DNA polymerase alpha holoenzyme-associated protein P1) (RLF beta subunit) (P102 protein) (P1-MCM3), 1 of 1 L homeolog)
